Curated Gene Ontology annotations of one organism
Evidence codes: EXP inferred from experiment; ISS sequence or structural similarity

venom-mediated blood coagulation (biological process, GO:0044469)
- Q58L93 (Venom prothrombin activator porpharin-D): involved in, ISS in interaction with taxon 9606

venom-mediated disruption of cell wall in another organism (biological process, GO:0044278)
- B5G6H0 (Porwaprin-a): involved in, ISS
- B5L5N2 (Porwaprin-b): involved in, ISS
- B5L5N3 (Porwaprin-c): involved in, ISS
- B5L5N4 (Porwaprin-d): involved in, ISS

metalloendopeptidase inhibitor activity (molecular function, GO:0008191)
- Q3HXY4 (Venom nerve growth factor): enables, ISS

serine-type endopeptidase activity (molecular function, GO:0004252)
- Q58L93: enables, ISS

extracellular region (cellular component, GO:0005576)
- B5G6H0: located in, ISS
- Q8AVA3 (Cysteine-rich venom protein pseudecin): located in, EXP PMID:12234174
- Q3HXY4: located in, ISS
- B5L5N2: located in, ISS
- B5L5N3: located in, ISS
- A8HDJ4 (Alpha-elapitoxin-Ppr1): located in, EXP PMID:23545348
- Q58L93: located in, ISS
- B5L5N4: located in, ISS

Organism: Pseudechis porphyriacus
